Organism: Mus musculus
Source: RegNetwork

Targets (1):
- Nfe2l2 (nuclear factor, erythroid derived 2, like 2)

Regulator: Nrf1 (nuclear respiratory factor 1)
